# T follicular helper(Tfh) cell, Undefined

Organism: Homo sapiens
Source: CellMarker 2.0
Tissue: Undefined
Condition: normal

Marker genes (5):
- BCL6 (BCL6 transcription repressor): experiment (PMID 34617326)
- CXCR6 (C-X-C motif chemokine receptor 6): experiment (PMID 34617326)
- ICOS (inducible T cell costimulator): experiment (PMID 34617326)
- Interleukin 21: experiment (PMID 34617326)
- PDCD1 (programmed cell death 1): reported as PD1; experiment (PMID 34617326)

Cell Ontology: CL:0002038
Papers: Cancer-associated mutations in VAV1 trigger variegated signaling outputs and T-cell lymphomagenesis. The EMBO journal 2021 (PMID 34617326)
